# cytoskeleton-dependent intracellular transport

Organism: Aspergillus nidulans FGSC A4
Source: Gene Ontology annotations
Aspect: biological process
Evidence codes: IBA biological aspect of ancestor

The directed movement of substances along cytoskeletal fibers such as microfilaments or microtubules within a cell.

Genes annotated directly: involved in, IBA (8):
ANIA_05343, kipA, ANIA_06875, kipB, klpA, ANIA_03124, ANIA_05126, ANIA_03721

Further genes annotated to more specific terms (21):
- ANIA_10804 (battenin family protein)
- ANIA_04664 (protein nudN)
- benA
- nudE
- ANIA_11344 (DASH complex subunit DAD4)
- ANIA_04612 (DASH complex subunit SPC19)
- nudI (protein nudI)
- ANIA_00143 (DASH complex subunit DAD3 family protein)
- ANIA_02101 (protein migA)
- ANIA_08719 (DASH complex subunit HSK3 family protein)
- uncB (kinesin-3 family protein uncB)
- ANIA_01953 (actin-related protein ArpA)
- eb1 (microtubule-binding protein BIM1)
- nudC (protein nudC)
- ANIA_02686 (DASH complex subunit DAD1)
- ANIA_06323 (protein nudM)
- ANIA_04961 (DASH complex subunit DUO1)
- nudG (dynein light chain nudG)
- ANIA_03589 (dynactin subunit 2)
- uncA (kinesin-3 motor protein uncA)
- nudA (dynein heavy chain)

Identifier: GO:0030705
Parent terms: is a intracellular transport
Child terms with annotated genes: transport along microtubule (22); vesicle cytoskeletal trafficking (5)
